Relations of Homo sapiens CPLX2 in MSigDB transcription factor motif sets, through Pathway Commons

CPLX2 has its expression controlled by ESR1; GATA1; HNF4A; KLF12; MAZ; PAX4; PDX1; STAT3; TEAD1; TFCP2.